Gene list: smooth muscle contraction
Species: Homo sapiens
Database: Harmonizome dataset GO Biological Process Annotations 2015
Description: A process in which force is generated within smooth muscle tissue, resulting in a change in muscle geometry. Force generation involves a chemo-mechanical energy conversion step that is carried out by the actin/myosin complex activity, which generates force through ATP hydrolysis. Smooth muscle differs from striated muscle in the much higher actin/myosin ratio, the absence of conspicuous sarcomeres and the ability to contract to a much smaller fraction of its resting length. (Gene Ontology, GO_0006939)
Link: http://amigo.geneontology.org/amigo/term/GO:0006939
Set type: biological process

Genes (46):
- ACTA2 (actin alpha 2, smooth muscle)
- ADRA1A (adrenoceptor alpha 1A)
- AGT (angiotensinogen)
- BBS2 (Bardet-Biedl syndrome 2)
- BDKRB2 (bradykinin receptor B2)
- CACNA1C (calcium voltage-gated channel subunit alpha1 C)
- CHRM3 (cholinergic receptor muscarinic 3)
- CHRNB2 (cholinergic receptor nicotinic beta 2 subunit)
- CHRNB4 (cholinergic receptor nicotinic beta 4 subunit)
- DLG1 (discs large MAGUK scaffold protein 1)
- DRD1 (dopamine receptor D1)
- DRD2 (dopamine receptor D2)
- EDN1 (endothelin 1)
- EDN2 (endothelin 2)
- EDN3 (endothelin 3)
- EDNRA (endothelin receptor type A)
- EDNRB (endothelin receptor type B)
- FKBP1B (FKBP prolyl isomerase 1B)
- GDNF (glial cell derived neurotrophic factor)
- HTR1D (5-hydroxytryptamine receptor 1D)
- HTR2A (5-hydroxytryptamine receptor 2A)
- HTR2B (5-hydroxytryptamine receptor 2B)
- HTR7 (5-hydroxytryptamine receptor 7)
- KCNMA1 (potassium calcium-activated channel subfamily M alpha 1)
- KNG1 (kininogen 1)
- MKKS (MKKS centrosomal shuttling protein)
- MYH11 (myosin heavy chain 11)
- MYLK (myosin light chain kinase)
- NMUR1 (neuromedin U receptor 1)
- P2RX2 (purinergic receptor P2X 2)
- P2RX3 (purinergic receptor P2X 3)
- PDE4D (phosphodiesterase 4D)
- PIK3C2A (phosphatidylinositol-4-phosphate 3-kinase catalytic subunit type 2 alpha)
- PLA2G6 (phospholipase A2 group VI)
- RAP1GDS1 (Rap1 GTPase-GDP dissociation stimulator 1)
- ROCK1 (Rho associated coiled-coil containing protein kinase 1)
- ROCK2 (Rho associated coiled-coil containing protein kinase 2)
- SLC8A1 (solute carrier family 8 member A1)
- SMTN (smoothelin)
- SSTR2 (somatostatin receptor 2)
- SULF1 (sulfatase 1)
- SULF2 (sulfatase 2)
- TACR1 (tachykinin receptor 1)
- TACR2 (tachykinin receptor 2)
- TPCN2 (two pore segment channel 2)
- TSHZ3 (teashirt zinc finger homeobox 3)
